# Measles morbillivirus hemagglutinin protein (gene: H)

Organism: Homo sapiens
Source: Enrichr library Virus-Host PPI P-HIPSTer 2020
Set type: human proteins that interact, or are predicted to interact, with a virus or viral protein
Resource: http://phipster.org/

Genes (33):
BCAN BTNL2 BTNL8 BTNL9 CD2 CD276 CD46 CD48 CD55 CD80 CD96 CEACAM20 CNTN3 HAPLN4 HEPACAM HMCN1 JAM2 JAML LY9 MXRA5 MYLK NCR3LG1 NECTIN1 NECTIN3 NECTIN4
OBSCN PALLD SELP SLAMF1 SLAMF8 TIGIT TRB VSIG4
